# ventricular (matrix) zone of pons

Organism: Homo sapiens
Source: Harmonizome dataset Allen Brain Atlas Prenatal Human Brain Tissue Gene Expression Profiles
Set type: tissue
Association: gene-tissue associations by differential expression of gene across tissues
Measurement: gene expression by microarray

High expression (1644):
LRRC28, SRD5A2, CFAP141, CCDC78, EFCAB12, PRR32, LRRC18, TEKT1, TEKT4, DNAJB13, LMNA, C22orf15, SCGB2A1, AGR3, ZNF214, CD81, BTBD16, C12orf42, DERL3, MUC20, MGMT, HYDIN, PHEX, ERLN, PLXNB1,
TUBB4B, TBX22, ZDHHC11, C1orf87, ZNF295-AS1, C1QTNF8, CIBAR2, GYG2, TEX261, TMEM190, WEE2-AS1, FMO5, STX16, DNAAF1, SPATS1, MYCBPAP, GBA1, TOB1, CCDC40, SLC44A2, ANKRD54, GGTLC2, ZNF396, RSPH14, STK36,
GAS2L1, TIGD4, TEKT2, LMLN, IL5RA, ATP1B2, DDX54, MRC2, CETN2, F11R, WDR19, GPR135, TTLL9, HACL1, TMEM187, SCN4B, KIF13B, RECQL5, TBC1D22A, DRC4, IFT22, C11orf16, OCSTAMP, SLC47A2, KY,
LRGUK, GBA1LP, SYNE3, M1AP, VANGL1, CFAP65, CIMIP2C, TTC21A, IFT46, CFAP410, USP29, CCDC159, ALMS1P1, UQCC5, TMED1, IFT27, DNAJC22, ADAM22, CEP41, CCDC158, PIM2, GLT8D1, XPNPEP3, GPC1, EFCC1,
RPN1, SCARA3, CFAP73, ARSA, MYLK3, TACR1, CCDC13, BBS9, NR1H4, MORN3, RUVBL2, PLOD3, PTCH1, ITGB5, MAGEB2, AKR7A2, PPP1R36, AKR7L, ASCC1, ENKD1, MIPEP, CEP128, DDR1, CPXM2, SPON1,
OSCP1, GGT2P, LRRC46, C9orf50, YIF1A, C6orf89, PRR5L, CXCL8, ZNF205-AS1, CCDC74B, HLA-E, EFCAB11, LCP2, CYB5R1, DHRS7B, DNAI2, CFAP157, TMEM223, SLC15A2, SPACA9, CCDC74A, IK, CALML6, PPP1R7, DPCD,
LILRB1, ZFAND3, TSPAN31, AK8, TMEM254, CD99, IQCE, DNAH7, TMEM138, MYO3A, HEPACAM, DNAH1, DKFZp434L192, GEMIN6, CBR1, PCYT1B, IFT43, PDIA4, DEFB136, CHCT1, RTP4, RSPH9, ROPN1B, PCM1, B9D1,
SUMF2, TRAM1, ITGB8, CATIP, FBXW9, SCAMP2, C1orf94, MRNIP, ANKS6, DRC1, GOLPH3L, ENTREP1, ELK3, BBS5, PLTP, CSRP1, BBOF1, C22orf23, ZSCAN5A, DRC7, DCDC2, CABIN1, DNAAF19, ITGB4, SCAMP4,
PIGV, ALG8, CFAP184, CTSA, CPLANE2, AK1, ALOX15B, WWC3, DRC2, CLBA1, RDH11, PARD6B, ARHGEF6, CCDC8, PTPMT1, AHCYL1, ODAD3, TSGA10, CADM4, LAMP1, WDR54, DAG1, ATG9A, FDXR, CCDC81,
RASSF10, KIAA1958, DNAH6, DMD, MZB1, TTYH1, ARMH1, DNPH1, WWC1, REST, HSD17B4, LOC339803, ALMS1, SPRTN, DPP7, CENPS, MORN1, CRB1, DUSP18, NEK10, DNAJB1, CCDC198, TMEM17, TMEM231, PACRG,
GEMIN8, CHURC1, MOK, SDCBP2, ZMYND10, MYDGF, LRPAP1, ABITRAM, FHL1, ABCB6, APH1B, RAMP1, MAPK1, SNTN, NME9, DYDC1, MT1F, SDF2L1, USP2, MED11, DYDC2, TSNAXIP1, LRRC27, POP5, MXI1,
CACNG6, SIL1, IDH2, SUSD6, RSPH3, VPS25, FAM86B1, TDRD1, IGSF11, ZDHHC1, MAP7D3, CCDC138, ZDHHC14, CALU, STON1, PKIG, DLEC1, ZNF20, BIN3, TOR3A, CFAP91, IGFBP2, IHH, RBM43, ROPN1L,
DNALI1, HEXA, ARAP1, DNAAF3, ZNF252P, BBS12, TMEM164, HCG22, RIBC2, ENOSF1, PSRC1, LHPP, SREBF1, TESC, SULT1C4, STYXL1, TRIL, SPATA4, WDR90, ANKMY1, RILPL2, RBM12B, MMP19, ACR, PCYT2,
CIB1, CBL, SORD, FAM229B, WIPF2, RNF121, DRC10, CNPY4, TDH, C7orf57, B9D2, CD5, ATP13A4, SLC38A12, C4A, EGLN3, SARDH, CFAP92, H2AC7, JHY, OGFOD2, INCA1, DENND2B, UBE3D, UTP20,
KLHDC9, IRAG1-AS1, ATP1A1-AS1, TCTN1, ADGRG1, CCDC134, KLHL34, PHOSPHO2, SPACDR, CEP19, ZNF132, HSP90B1, AGTRAP, EFCAB6, ZC2HC1C, LRRC71, MYB, EFHC1, TPP1, GANAB, DALRD3, CCDC47, GNAT2, SLC6A11, DNAJC25,
DNAAF10, HSPE1, CUEDC1, IQUB, SAXO4, SMN2, CSNK1A1P1, COMT, NEO1, UBAC2-AS1, MKS1, GEMIN8P4, PPIF, STOML3, TEKT4P2, DCAF13P3, TMPRSS7, FAM86DP, CFAP95, ZNHIT2, PTDSS2, PTRH1, UBXN10, CFAP74, CHST5,
ADAM32, SLC35A2, CDK2AP2, SPAG8, TMEM179B, WDR38, EXOC5, UPF1, CXorf58, SURF4, GMPR, CFAP119, WRAP53, DYNLT2B, ICAM1, ULK4, ZNF346, KLHL27, NAGA, BCO2, DUSP13B, TMX2, AKR7A3, NELFE, STON2,
LIX1, HLA-C, GAS2L2, FAM182B, ISCA2, PBLD, SHLD2, SPA17, TXNRD3, MIF4GD, DNAI1, ROPN1, RIPOR3, CHORDC1, NME5, DRC11, TIMMDC1, CEACAM22P, LOC728819, MRPL57, CFAP100, SDF4, MLC1, SLC6A16, FOXJ1,
PARS2, GNPTG, MLEC, GPR50-AS1, RAB36, CBY1, LRRIQ4, DRC3, PTGER4P2-CDK2AP2P2, LTBP2, ENPP3, FAM74A4, CTAGE4, TREM1, LOC388849, CSF1, ST6GALNAC2, ABCC6, GBP5, CFAP107, CFAP44, CCDC17, CCDC66, HIPK1, ANKRD42,
LCN2, CLU, IFT122, ATRAID, PTTG1IP, SPAG6, C1orf56, PDE1C, SLC12A4, RPP38, CIMIP5, KIF9, BHLHE40, EFHB, CHST6, ERBB2, B3GNT5, GINM1, LCTL, A2ML1, LRTOMT, PPIB, PTPRF, DZIP1L, TTLL13,
SYTL3, LEPROT, THBS4, C5orf15, TMEM42, SPATA17, TMEM80, LYPD1, SLC12A7, MRPS16, IFT54, CIMAP3, LOC100288860, TMEM170A, RANBP3L, TMEM229A, KATNA1, FHAD1, TPST2, SPATA24, IFT38, HEATR5A, NTRK2, VMA21, ENTPD7,
MPDZ, LRIG1, RPGRIP1L, KDM1B, UBAP1L, GLB1L, KIF6, SCN1A, CFAP251, FAM199X, PSENEN, SLC7A10, EMC4, CTNS, CD109, DNAH11, ATG9B, PNPLA4, RIBC1, SHQ1, RGS22, GCLM, RMDN3, UNC93B1, CFAP45,
TFPI, PLXDC2, ALDH9A1, ZNF473CR, NLRX1, ECRG4, TAF7, LCA5L, FKBP15, WDR73, MRPS28, OGFOD3, IQCC, CFAP53, KCNRG, GALC, DYNC2I2, C10orf55, PLIN3, C11orf97, GALNS, ABCC9, ZNF717, C1orf141, APOBEC4,
RAB9BP1, CSPG5, STX2, SPEF1, VEGFA, WFDC3, SLC2A10, MLLT1, COL6A1, PI16, ZKSCAN8P1, PYROXD2, CFAP96, IRF2, DPAGT1, DNAAF5, GOLM1, FBXW10B, RGCC, PFN4, KIAA1671, ZNF474, ITM2C, CFAP90, STIM1,
CCDC102A, GLG1, ODAD4, TCAP, POC1B, CHST3, FAM216B, CCNK, ARMC2, PTBP1, LINC02875, KIF19, SMPD2, CHID1, SPATA18, PIH1D2, TNFRSF11B, ZFP36L2, TMED4, ORAI3, LPAR4, OR7E24, CARNMT1, DRC12, ZBED1,
NHSL2, TCF7, SMIM19, MAFIP, PRR29, NUDC, SELENOH, LRP11, TTC12, SLC51B, LRRC45, FLJ38668, FLACC1, SCHIP1, CATSPER3, RNF216P1, NECAP2, SPATA33, MICA, SPATA6L, FAM181A, SLC31A2, NTPCR, PLIN5, AKAP3,
BBS4, FAM167A-AS1, TCF12, GPR39, TM9SF4, ACOT13, MYCBP, FZD3, PON3, RBKS, CRELD2, TMEM107, P2RY2, EVI5, CFAP298, NPEPL1, TM9SF1, LRRC23, HSPD1, RAB3GAP1, PIERCE1, CCDC89, CFAP221, DDIT4, TGM3,
RCC1L, CSPP1, FAM182A, LAMA4, AGT, METTL27, SLC27A6, SEM1, CASC2, SEMA6D, GGT1, RLN2, CAB39L, DYNLRB2, CCDC170, KDM3B, C8orf34, C20orf96, STAU1, CARD9, GABRG1, PAQR7, PHKG1, PPP2R5A, CC2D2A,
DDB1, LIAT1, CCNO, STMND1, DNAAF11, RABL2B, PKDREJ, ABHD17C, RP2, LRRC10B, IQCK, NACC2, CFAP299, CCT6B, PTPN21, LOC400684, ID4, C2orf72, RSPH4A, STK33, TTLL4, MNS1, GSTK1, TYSND1, SALL2,
DNAH2, HS1BP3, WDR49, AMFR, CFAP47, TM7SF3, PARD3, ARL6IP5, CFAP43, PPP1R42, SPEF2, AKAP14, CLXN, CRIP1, CCDC157, SORCS2, PAMR1, CFAP300, NDUFC2, CFAP70, ITPRID2, FKRP, SPSB1, RABL2A, PRCP,
AK4, PLAU, AGPAT5, DRC9, DAW1, UBL3, TRAF3IP2-AS1, ATP6V0E1, RETSAT, C10orf67, TMEM218, CIMIP1, MORN5, ERLIN1, HACD4, FIBIN, WWC2, SLC17A8, CTAGE11P, TSC22D4, CCDC146, AK7, FAM228B, LRRC43, FAM161A,
DNAI7, CFAP161, CKLF, FMO4, GPR183, C6orf52, FAM74A1, BBS1, STOX1, IFT172, ITPKB, CFAP276, DNAH12, UNC119B, HSD17B8, SSPN, PITPNC1, CD36, MMP12, LOC100128164, DYNC2I1, GFAP, CDADC1, GLUD1, MICB,
MLF1, NFATC1, CFAP206, WDR93, DNAH9, CD84, NCAN, OIT3, DAD1, PEX11G, LRP2BP, C10orf53, NKX6-1, ATP2B4, LOC100287825, LOC254028, MYORG, PIGO, SLC39A4, LCA5, DPPA4, PIGQ, DZIP3, LOC440895, TMED9,
LAG3, CIMAP1B, LZTFL1, NME6, NHLRC4, ELAC1, TSPAN11, ZNF805, POFUT2, ICMT, IVD, DTNA, ANKRD37, AGBL2, CCDC191, AKR7A2P1, KCNN3, SMAD1, CTAGE9, MARCHF10, DESI2, SPAG16, ZMPSTE24, FBXO36, TXNDC12,
UFC1, IFIT2, DPY19L2P2, SAXO1, CMTM6, EFCAB14, GALNT1, COLQ, SPICE1, SPMIP6, AGPAT2, CFAP58, SURF1, MANF, FAM86B3P, ERAP1, ENPP2, CFAP263, CUL9, CAPS, PRR13, C8orf58, OR7E156P, TCP11, ABHD15,
HOATZ, GOLM2, NWD1, S100A16, FAM53C, IKZF2, C6orf118, ZMYND12, NCSTN, ARHGAP31, NMT1, PEX6, PGPEP1L, ZNF577, HDDC3, FZD1, RBM38, TPPP3, RNF130, H2AC17, PLOD1, CNPY2, PTGR2, SNAPIN, ABAT,
GDPD2, MARVELD2, FNIP1, SYT11, ZBBX, ACADSB, NPHP1, TST, THAP7-AS1, LRRIQ1, CIMIP6, SKIL, ABCA1, ASXL2, H1-8, ARHGEF26, PRDM5, MRAP, CCHCR1, TMEM248, TEX26, TCP11L2, H2AC19, CYS1, RASSF9,
DNAL1, DNAI4, RPLP1, NUDT18, NPHP4, SPATA6, NKAIN4, HKDC1, GRAMD4, LONP2, EFHC2, PPP1R13L, PPP1R16A, IFT56, TOR1AIP2, TPPP, SLC71A2, CSNK2A2, PHGDH, IQCH, RSPH10B, NIM1K, HACD3, ITPR2, IL1R2,
GLB1, PPIL6, NEK11, SOD3, EFEMP2, GLUD2, FAM47E, MAP2K6, DNTTIP1, ODAD2, MRPS17, DNAAF6, ACSM5, ANKRD13C-DT, IFT57, EFCAB3, GPATCH2, LOC399815, NOP9, MEIG1, HLA-L, FBXO15, EEIG1, TPTE2P3, NAXE,
IFT70A, SPAG17, SNX13, GSDMD, PRDX4, EDN2, GABRD, TTC29, RUFY1, HSPH1, CHCHD5, PLPP3, KIF1B, IRAK1BP1, FBP2, CPT2, KCNIP3, SLC41A1, C16orf82, SLC31A1, PSKH1, CRLS1, SAXO2, MORN2, CDH1,
BMP2K, RSPH1, LOC100133315, SNRPD3, MAOB, ADGRE5, MPV17, RAB8A, RNF213, AHR, MYO1E, AGGF1, OBSL1, NUP62CL, GLDC, KAT2B, CFAP210, CEP83-DT, ARHGEF10, SUGT1P4-STRA6LP-CCDC180, PARD3B, MAK, GRAMD2A, FAM221B, AEBP1,
FLNC, SMG6, FABP6, SMG9, ANKRD20A7P, CFAP61, KIAA0319L, ARHGAP18, PSAT1, CAPSL, SGMS1, ASPNAT, TCTN3, IQGAP2, ARL6, TULP3, TCTN2, MAP3K19, LMF1, ERLIN2, CCDC39, DUOX1, PHYHD1, CDS1, CFAP144,
AOPEP, CIMAP1C, DOLK, PIAS3, CIMIP2B, IL6R, SAXO6, SPRR3, OXGR1, SULF1, TMEM67, NKX6-2, TMEM116, POFUT4, OR7G1, NDE1, HDAC1, SERTAD1, CFAP52, RASEF, CD63, DST, SCCPDH, PBXIP1, EHD2,
PNPT1, GNL1, PSPH, GAA, TJP2, GSTT1, ARVCF, FAT1, G0S2, IFT74, HNF1B, ACCSL, B3GALT5-AS1, CCDC88B, CIRSR, TRAF3, CCDC181, TMEM147, DNAJC16, TYMP, ALG1, EEF2K, ART3, ABRAXAS1, RPE65,
DDIT4L, PSG11, ODF2, XPO4, ENKUR, HSPE1P7, GCC1, SMOC1, ZCWPW1, DARS1, AMT, NPC2, LIFR, POPDC2, FBXL13, RNF32, CALML4, LACTB2, DNAAF8, KNCN, POLR3H, CABCOCO1, DYRK3, SLC7A11, INVS,
STXBP4, KATNIP, CFAP77, ZBTB33, FTCDNL1, RS1, DNAAF4, NKAPP1, LRRC34, RIIAD1, NADK2, MTMR10, LMAN2L, ZNRF2P1, PDLIM5, C10orf105, CST3, IFI30, NHLRC2, MTA3, ASB14, TPRG1, ACSM1, SNTB1, COG6,
MTTP, ACOX3, SYNE1, TTC38, TMT1A, CANX, SFT2D1, QPRT, OR7E36P, HSBP1, NUP214, SPG11, TTC7A, ANKFN1, CARD17P, DRG2, GK, KIF17, OTOS, KATNAL2, PEBP4, TRMT112, BTC, BBOX1, FOLR3,
CANT1, GPM6B, FER1L6-AS2, SLC39A12, FAM167A, PYCR3, GLIS3, SMIM7, CISD3, EPHB3, CNTRL, UBTD1, CAT, LRRC70, ANXA1, CRISPLD1, MGST1, ZBTB40, LRP2, BCAN, KLK6, RNASET2, SLC38A6, FAM174A, BMPR1B,
COPRS, ANKRD45, ARMC9, GGTLC1, CFAP69, GAPVD1, NMNAT1, ITGA4, URB1, LRRN2, GLIPR1L2, CCDC30, FGFR1, RYR1, EPHX2, RPL32P3, NXT2, TPTE, PAX9, DRC8, HLA-F, TMBIM6, CFAP126, SFT2D2, WDR86-AS1,
PLAAT3, MAPK4, DEUP1, FAM81B, EXPH5, WWOX, IFT88, RFX3, PSCA, KCNU1, PC, TAF1B, TBXAS1, CDKN1A, DNAI3, LRWD1, CEP126, MFAP3L, LOC341378, SOX2, CARD16, TMEM232, SCD, ADAMTS6, FOLR1,
TPRA1, CP, POC5, TTYH2, CEP78, CERKL, LINC01558, THBS2, ZNF322, ACP6, OASL, DNAH5, ABCD4, TMEM220, SELENOK, METRN, RCL1, LCAT, SYK, PDK3, ANKRD40, HDLBP, FNDC3B, ATP4B, PCDHGB4,
SEC61A1, ANGPT2, POMT2, CHD1L, CHST4, MEST, ORMDL2, CDH23, ARL13B, MTMR11, CARMIL1, RHPN2P1, C21orf91, VOPP1, HEBP1, L3MBTL2, PARK7, EEF2KMT, MSI2, FPR2, LINC00937, RUSC1-AS1, SLMAP, ARMC3, SBSPON,
CNGA3, NBPF4, FICD, DCDC1, ZNF267, TEX9, ABCC4, CEP83, GPR137B, BDNF-AS, PDIA3P1, MIR663AHG, GAR1, EPCIP-AS1, CRADD, GRAMD1B, FES, ZNF816, LEPROTL1, IRF9, SPATA1, SPECC1, DHRS4-AS1, DYNLT5, ELP4,
AQP9, RNASE2CP, MED29, ENO4, CUBN, CRNDE, VCF2, CCDC190, CYP4V2, RAD51B, FADS1, ADD3, C12orf71, SNCAIP, XPC, PNP, LRRC74B, PIGN, MUC1, SLC16A5, ILDR2, CATSPERD, CCDC125, TMEM184C, ZCRB1,
DNAJC10, MDH1B, LLGL2, ZNF264, OR7E91P, TP53TG1, CATSPERG, RPE, KCTD17, TMEM47, SOS1, SYAP1, PDPN, ATF6, CCDC178, HSPBP1, PTGER2, RPGR, TACSTD2, PDE6B, LZIC, CEP89, LAIR2, CFAP418, FRMPD2,
THNSL2, LAMTOR2, SYPL2, ACAA1, FAM227B, SLPI, ACSBG1, C4orf33, COMP, IFIT1, RUVBL1, IRF2BP2, TMED7, SPART-AS1, SLC9B1P1, MT1G, CPNE2, FAM181B, LYRM9, TFF3, PDIA5, VSIG2, TMED10P1, PLAG1, IFI27L2,
ANOS1, SEC16B, DDAH1, TIMP2, TOGARAM2, ARHGAP30, CLHC1, FKBP9, ST8SIA1, SMC5, TRIM47, DPP8, YAP1, PLAAT4, SIRT3, ANKRD6, PHTF1, CDH19, CCDC171, SCRN2, PLPBP, SLC4A4, ADIRF, CCNA1, TMEM129,
SPDYA, TKFC, PLXNB2, LRRC52, MRPL40, SAP30, NOTCH2, BTN3A2, NEK4, KCNMB1, COLCA1, SNAPC1, TWF1, MIR1915HG, FLII, HSPA2, CEP162, CEBPD, PRR18, CPS1, SEPTIN2, KDELR3, SLC9A8, ANO1, ITLN2,
TRIP6, RPP25L, C5AR1, PCDHB19P, LOC644172, OCEL1, BAG3, SLC29A1, JPT2, MBNL2, MASP1, SIPA1L1, PURB, DHRSX, TUBB7P, MLIP, CTAGE6, SORT1, LRRC9, SLC9B1, SRI, CMTM5, PSME2, UBL5, PUF60,
BHLHE41, PRDM1, PIR, ARHGEF28, AP5S1, ACADVL, S1PR1, CTBS, PARP14, GNG12, P2RX4, AGPAT3, SPARCL1, NR3C1, TBL1Y, LOC728613, E2F7, NMI, TMTC2, SVIP, ANKRD26, LDB3, ITGA7, ARHGAP42, PHF7,
CENPBD2P, RAB31, GAS2L1P2, LINC00472, DDX51, GRSF1, PTPRA, LOC149351, MVB12B, TSPAN19, BBIP1, EPPK1, RRAS, TAS2R30, WASL, NUBPL, MPL, LRRC36, ADAM28, YBEY, CAPN9, PDIA3, HNRNPF, SLC1A3, TSPAN6,
TSPAN3, B3GLCT, AMPD3, DMGDH, ACER1, WDR35, ERICH6, GASK1A, SLC11A1, STC2, ARL11, SOX9, WBP11, CYSTM1, POMT1, EFR3A, TMEM141, COG2, HS3ST3B1, WNT5A, TASL, HESX1, EFEMP1, C8orf33, UVSSA,
MAEL, TBL1X, C19orf38, C8orf76, TGFB2, C6, OFD1, PGAP3, RNF13, EDNRB, CASP9, SLC35F6, SLC49A4, TAF7L, ZNF19, IRF1, LGR4, SGCD, PPP1R3G, MERTK, IRF7, CMTM3, BNIP3L, TNRC6C, CHMP4B,
BCHE, RFX1, TMC4, IMPACT, SLC25A35, CEP97, UTP3, H4C3, TRMT44, NAT14, FLNB, VPS35, FANK1, GRAMD2B, GATD1, HRCT1, SWAP70, SPAG1, RTL1, RMDN1, TTC8, CLN5, DYNC2H1, PALS1, URB1-DT,
MOB1B, LOC100294362, GSC, SESN2, CXCR2, NDUFAF3, SNX31, CCDC34, ZNF652, FAM86C1P, CDNF, COX8C, SPX, ZDHHC4, S100A13, STX17, ANXA7, HPSE, SND1, DNAH3, CD9, LYPLA2P1, ANTXR2, PYCR2, SPART,
MYO10, PLEK, VCP, ATPAF2, PPP4R3A, DISP1, TMEM79, ZNF614, SCRIB, LINC00597, RAB40A, MGST2, THRAP3, TPT1-AS1, TAF4B, METTL25, WLS, PPP1R3B, SFRP4
